Organism: Mus musculus
Source: miEAA, miRTarBase mature

microRNAs (1):
mmu-miR-425-5p

microRNA set: Hivep1
